Gene set: striated muscle myosin thick filament assembly
Species: Danio rerio
Database: FishEnrichr library Phenotype GeneRIF
Set type: genes linked to the term through PubMed papers that mention both

Genes (16):
- hsp90aa1.1 (heat shock protein 90 alpha family class A member 1, tandem duplicate 1)
- mef2aa (myocyte enhancer factor 2aa)
- mef2ab (myocyte enhancer factor 2ab)
- mef2b (myocyte enhancer factor 2b)
- mef2ca (myocyte enhancer factor 2ca)
- mef2cb (myocyte enhancer factor 2cb)
- mef2d (myocyte enhancer factor 2d)
- myo18aa (myosin XVIIIAa)
- naca (nascent polypeptide associated complex subunit alpha)
- smyd1b (SET and MYND domain containing 1b)
- smyhc1 (slow myosin heavy chain 1)
- tnnt2c (troponin T2c, cardiac)
- tnnt3a (troponin T type 3a (skeletal, fast))
- tnnt3b (troponin T type 3b (skeletal, fast))
- ttn.2 (titin, tandem duplicate 2)
- unc45b (unc-45 myosin chaperone B)
